GO term: pre-miRNA processing
Species: Drosophila melanogaster
Database: Gene Ontology annotations
Description: A process involved in the conversion of a pre-microRNA transcript into a mature microRNA molecule.
Identifier: GO:0031054
Synonyms: pre-microRNA processing
Parent terms: is a miRNA processing
Child terms with annotated genes: pre-miRNA 3'-end processing (1)
Aspect: biological process
Evidence codes: IBA biological aspect of ancestor; IDA direct assay; IEA electronic annotation; IMP mutant phenotype

Genes annotated directly (4):
- Dcr-1 (Dicer-1): involved in, IMP PMID:15918769; IMP PMID:15918770; IMP PMID:15985611; IDA PMID:17666393; 5 more
- drosha (drosha): involved in, IMP PMID:25993106; IEA; IBA
- lin-28 (lin-28): involved in, IBA
- loqs (loquacious): involved in, IMP PMID:15918769; IMP PMID:15918770; IMP PMID:15985611; IDA PMID:17666393; 4 more

Shown not to apply (1):
- Dcr-2 (Dicer-2): involved in, IDA PMID:21419681

Further genes annotated to more specific terms (1):
Nbr
